Organism: Homo sapiens
Source: Harmonizome dataset GAD Gene-Disease Associations
Set type: disease
Association: gene-disease associations curated from genetic association studies
Measurement: genetic association by data aggregation from genome-wide association and other genetic association studies

Genes (19):
- IKZF1 (IKAROS family zinc finger 1)
- EFNA5 (ephrin A5)
- MROH8 (maestro heat like repeat family member 8)
- ZBP1 (Z-DNA binding protein 1)
- FRMD6 (FERM domain containing 6)
- MAGI2 (membrane associated guanylate kinase, WW and PDZ domain containing 2)
- CAND1 (cullin associated and neddylation dissociated 1)
- ARSB (arylsulfatase B)
- S100A5 (S100 calcium binding protein A5)
- SCAF11 (SR-related CTD associated factor 11)
- PRPF31 (pre-mRNA processing factor 31)
- PRUNE2 (prune homolog 2 with BCH domain)
- NRG1 (neuregulin 1)
- LHFPL2 (LHFPL tetraspan subfamily member 2)
- SCAMP1 (secretory carrier membrane protein 1)
- FDPSP6 (farnesyl diphosphate synthase pseudogene 6)
- RPN2 (ribophorin II)
- ARID2 (AT-rich interaction domain 2)
- MAL2 (mal, T cell differentiation protein 2)

Set: hippocampal atrophy
Atrophy of the hippocampus as a result of some external stress or disease (Experimental Factor Ontology, EFO_0005039)
